# PMC4636226-pone.0141171.s004.xls-Genes UP mRNA-These Are For Each CUFFDIFF Comparison The List Of Genes With 1 5X Increased UP mRNA Expression The Count For Which Is The Last Number In The Headers

Organism: Homo sapiens
Source: Enrichr library Rummagene signatures
Set type: gene sets mined from supplementary tables of open-access papers
Resource: https://rummagene.com/

Labelled up (912):
PEA15, SLC35A4, CYB5R4, ACOT8, GSK3A, CTSG, CALM3, ANAPC16, XPOT, TYMP, MYL12B, PPIA, SH3BGRL, LGALS3BP, KRCC1, TMED3, IFI30, THOC7, PTTG1, AIDA, MS4A7, COPS6, JPT1, ANXA4, GBP3,
VAMP5, VKORC1, HLA-DRB3, PLPBP, S100A9, LAP3, PSME2, PARK7, CX3CR1, COMMD3, ADA, NDUFAF3, MYO1F, NBDY, CD27, TPM3, TCL1A, TIMM8B, KIAA2013, PRR5L, ANP32CP, PTPRF, RNPEP, GPR160, SAMD3,
APEH, ARRDC3, PTMS, NASP, PRMT1, TIGIT, SPCS2, KDELR1, CRELD2, HERC6, CHST12, DARS1, WASHC3, LYPLA1, LYRM1, PAICS, AP1S1, SYTL3, SP140, GPR171, PSENEN, PRAF2, SOCS2, IGBP1C, APOBEC3F,
VSIR, GDI2, MTHFD1, ANAPC11, HEXB, SLC35D2, GRHPR, TRANK1, CD300A, IFIT1B, PPP1R14B, MCM3, TNFSF12, PHF11, VPS36, PRDX1, SLX9, ZBP1, FAM13A, NABP2, PKM, PIM1, BORCS7, NPC2, CDC26,
CXXC5, TMEM250, PMVK, ELANE, DNAJC10, CFDP1, KLRD1, MYL12A, LAMTOR2, HADHB, RER1, FGL2, PCK2, PFDN4, DDT, PA2G4, NRDC, ABRACL, LIPA, FKBP2, MPO, GRN, MX2, AP2S1, GSR,
ZNHIT1, SIGMAR1, ASAH1, CBR1, HIGD2B, COX5A, SRI, COG4, SPATS2L, DYNLRB1, PNP, RBCK1, S100A4, CHST2, NAA38, COX6B1, CD63, AAGAB, GZMB, STAT1, SNX3, FBXL8, AARS1, RDH11, GZMA,
UCHL3, TMEM141, PSAP, CD68, NNT, IGLL1, PSMA6, ANXA2, KIAA0040, HPS3, ARPC2, ZNF585B, FLI1, IRF2, GLIPR2, HLA-DRB1, HM13, HPF1, MRPL48, HSP90B1, IL2RG, CHMP5, PDCD5, ZMAT5, PPT1,
PTPA, CD320, CD48, PGLS, PSME1, CYBA, PTPRCAP, CTSH, OAS3, RRM2, CD244, ECHS1, DEFA5, ABI3, LMAN2, SPN, HBA2, SEM1, DPP3, MRPL14, SLC39A1, PDCD2, ATP5F1E, TRAFD1, MRPL51,
TMEM126B, PSMC5, USP41P, ANXA6, SPACDR, TTC38, OAS2, ZYX, MARK2, PYCARD, ATPAF1, FABP5P3, DMAC1, GABARAP, ITGAM, CUX1, BCL2L12, LAMP3, H2BC13, MDFIC, APOBEC3B, ADD3, KLRC4-KLRK1, CCT7, CNDP2,
UGCG, VAMP8, DCTPP1, STARD3NL, CTSD, UQCRC1, TADA3, S100A8, PARP9, APOL1, TSPAN17, LGALS1, ARL6IP6, S100A6, GBP1, HSD17B4, CTSC, DDX60, ATP2B4, TSLIG1, FCN2, NDUFS7, LAG3, NUDT1, DDTL,
PSMB10, LY75, CNPY2, ITPA, RGS3, COX6A1, IGLL5, MCM4, BCL2, IL2RA, WRNIP1, IRF7, BST2, APMAP, GBP5, TPP1, PTGER2, APOBEC3H, DECR1, S100A11, SHISA5, USB1, VMP1, SELENOH, TALDO1,
TXNDC15, GSTO1, AIFM1, NDUFAF2, NDUFA12, RGS19, SSR3, TFDP1, PLGRKT, CDK4, GGCT, LGALS9C, EBNA1BP2, GSTK1, RAB27A, SRM, CYB561A3, PSMD14, SSBP1, HTATIP2, CSF1R, TESC, OAZ1, ISOC2, KLRG1,
MYB, NHP2, M6PR, MRPL52, CLSTN3, CFAP298, SDHAF3, RAB10, UQCC2, MAL, CAP1, SFT2D1, IPO4, FH, BCL2L13, PRPS2, FCGR3A, COA4, SLAMF6, CTSZ, LIMS1, IARS2, OSTF1, PLEKHF2, PNKD,
HBA1, IFITM2, TRAPPC1, DTYMK, SP100, PPM1G, EIF2S1, BRK1, TBX21, CAPG, PRKACA, CTSS, FCER1G, ATP5F1EP2, VTI1B, PLEK, RAB37, UBL7, LPAR6, SIRPB1, POC1B, ANTKMT, PARVB, DCAF13, RHOB,
ITM2C, DHRS4L1, PYHIN1, SEC11A, STIP1, PPIB, PRCP, NDUFB3, UQCRHL, SLC25A46, TIMM13, FIBP, MAPK1, SAMD9L, PIK3AP1, DEXI, UBE2L6, GTF3C6, DPP4, MAD2L1, PDLIM2, RB1, TNFSF10, ARPC3, JCHAIN,
HCLS1, PRPSAP1, TFDP3, PSMA5, DUT, WARS1, PGD, APOBEC3G, ELF4, SMS, EXOSC5, ARL6IP5, CDK2AP2, CLIC3, PTP4A2, AP2B1, ATP6V0E2, COA3, IFI27L2, KIAA0930, PGAM4, MFSD1, ADAP1, CD8B, PPA1,
HNRNPA2B1, CHCHD10, PIGK, TXN, ORMDL2, OXCT1, STX8, LYN, ATP5PB, PLEKHJ1, LPXN, KARS1, CISH, SEC11C, SNF8, GALM, OSTM1, RSAD2, CANX, CLPTM1L, GMDS, HCST, WDR1, IFI44, PDLIM1,
CYC1, NDUFB5, HDHD2, SNX32, NDUFA2, SHMT2, AHCYL1, NCKAP1L, ANXA2P2, SUGT1, ABCF2-H2BK1, ITGB2, LTA4H, CD3D, GNG5B, PRDX4, SAE1, UNC93B1, COA8, PLSCR1, ACAA2, ARF3, EPSTI1, NKG7, IMPDH2,
CITED4, GNPTAB, HINT2, TREX1, TNFSF12-TNFSF13, PPP1CA, UQCRH, SMIM29, NDUFA8, NPTN, ATP5PF, AHCY, NDUFB10, TXN2, ARPC4, RHOC, UPP1, P4HB, IFIT1, PGAM1, CALCOCO2, MT1X, NUDT5, PRTN3, HCK,
TRADD, CUEDC2, GNS, TCEAL8, CIAO2A, HOPX, TMEM59, HIKESHI, BCL2L1, DENR, BID, CREB3, LY75-CD302, CDC42EP3, ATP5MC1, AZI2, GOT2, TAPBPL, APOL2, FCRL6, NHERF1, NDUFB1, ALOX5AP, CDKN1C, COX7A2L,
FKBP3, MYCBP, CBX1, CERS2, NDUFB6, TIMP1, BLVRA, MVP, STAT2, FKBP5, DRAP1, BSG, GZMK, SNAPIN, MAN1A1, NME1, GNG5, SLC66A3, DACT1, CCDC167, YWHAH, PCED1B, CASP4, NEK7, ENO1,
GNAI2, USO1, TOR2A, TUBA1B, PRELID1, SDF2L1, CD8A, GLRX3, MT2A, AP1S2, PDIA6, NPDC1, HPRT1, DBI, UBE2E1, RPA2, GET3, ERAP1, NT5C3A, RUVBL2, PDCD10, CST3, GPX1, RNF181, NUDT2,
ACADM, IFI27, RPUSD3, PDE6D, SLC25A20, SP110, GSDMD, ATP5F1C, DAD1, RCC1, LYZ, EFHD2, LASP1, FERMT3, PFKP, LY6E, BANF1, DPM2, BATF, VASP, NME1-NME2, GPI, TMEM101, GNPDA1, PDIA4,
OSTC, ATP5MC3, SIRPG, SP140L, MRPS31, PARP4, FKBP1C, USP18, DBNL, UBQLN2, SERPINB6, VPS26C, STOM, TRIM69, DHRS4L2, RPS27L, YIF1B, ATP6V1D, TMEM258, WDR77, CKLF, EIF2AK2, ARPC5, BZW2, RECQL,
SNX15, FCN1, AHSA1, NUCB1, ANXA5, ISG15, PRR13, CDC25B, IQGAP1, BAG1, UQCR10, COMT, PRDX3, UNC45A, CALHM6, UCHL5, CRLS1, CMPK2, NSMCE1, TOR3A, RPS6KA1, ACAT1, CLPP, BLOC1S1, SLC38A10,
SCP2, ARMC6, GSTP1, CYP4V2, OAS1, MNDA, LMAN1, AGTRAP, GNG2, CD53, SUCLG1, PRSS23, PCMT1, SLC25A11, PLAC8, ETFA, PTTG2, FDPS, PTPN22, RHOA, RNASEH2C, STOML2, GNB2, IER3IP1, ARL2,
DTX3L, DNASE2, RALB, THEMIS, TAF12, CD79B, CASP1, MRPL24, PATL2, CAT, IL12RB1, YIF1A, HAGH, HLA-DRB4, TXNDC12, ABCF2, TMED9, TMEM218, ANP32A, PMAIP1, FCRL3, SMIM30, CD8B2, TXNDC5, MITD1,
ACSL5, SEPTIN2, MAPKAPK3, ATP5PD, FGR, PSMD9, NME2P1, HELZ2, TRIM25, TMEM35B, RNF167, CALR, KLF10, SIT1, HMOX1, CLNS1A, ISG20, HDDC2, CHCHD3, PHB1, AK2, ME2, CTSW, CSTB, TIMMDC1,
SKA2, CCDC107, PRDM1, CST7, SH3BP1, NME2, NMI, GBP2, CCT3, PARP12, SLC35B2, GIMAP4, DHFR2, H1-0, REEP5, SPI1, PTPN18, LGALS9, NADK, PARP1, SAMHD1, CASP5, KLRK1, NUDT22, CCT5,
CCDC32, MTCH2, ATP5MF, SLAMF7, KLF6, CAPN1, ATP6V0E1, PTPN9, CHMP2A, SERPINA1, NIT2, METTL5, PLSCR3, SETD3, MX1, AKR1A1, COMMD8, IFI35, ATOX1, IFNGR2, LAMP2, XBP1, MPV17, QDPR, HAUS1,
NQO2, TSPAN31, NCAPD2, TMX1, UBR7, NEDD8, IFIT3, PRF1, GZMH, PCNA, CSRP1, RIGI, EXOSC1, SNAP29, COTL1, ZNF585A, GALNT2, AOAH, RHOT1, STRADB, UBA3, IFI44L, HBE1, YWHAQ, LYPLA2,
LRP10, PTTG3P, SERPINB1, PAFAH1B3, IDH2, IFIH1, RAB29, SHFL, TYROBP, NOP10, TRAPPC3, CAPN2, ARL5A, SH2D3C, EIF3I, APOBEC3D, UGP2, LSM10, HACD4, MATK, XRCC5, DUSP23, CFP, COPB2, TCTA,
HSP90B2P, VPS26B, RNASEH2B, TWF2, DPY30, IFITM3, GMPR2, TMEM147, TTC1, IGBP1, DHRS7, NUTF2, TM7SF3, RPA1, VIM, CHP1, MRPS11, CYB5A, RAC2, RALBP1, MYD88, CD38, CBFB, PTEN, UBL5,
NDUFS6, OASL, MZB1, GLRX, ROMO1, FCRL5, ECHDC1, LGALS9B, IL2RB, ALDH18A1, IFI27L1, SMIM20, RTN3, SQOR, PITPNA, SPCS1, DHFR, SNAP23, TXNDC17, TCEA1, FCGR3B, PHPT1, MYL6, TPST2, ACSS1,
ILK, RBX1, NTPCR, TRIM14, HIGD2A, TBCA, PRKAG1, SH3BP5, DNPH1, ACTR3, TMEM106C, ATP5MK, POLR2G, PDAP1, EIF4EBP2, MCTS1, ECH1, CMC1, MFHAS1, EAF2, STT3A, PAPSS1, FBXO6, CFL1, YBX3,
MNAT1, DYNLL1, PRMT5, DHRS4, CKS1B, PRR5, MEA1, XAF1, ARPC1B, CD3G, RRAS, CMSS1, PSMD8, WBP1L, STMN1, NDUFB2, SPON2, FKBP1A, SLC46A3, HIGD1A, HLA-DRB5, SLC40A1, ADGRG1, PSMD4, RUVBL1,
MSRB1, SLC50A1, PPID, LPCAT1, ITGB7, CCDC85B, DCPS, TMEM230, DDOST, PRDX5, FABP5, LGALS3

Study: PMC4636226
